# GOBP_NEGATIVE_REGULATION_OF_AMYLOID_PRECURSOR_PROTEIN_BIOSYNTHETIC_PROCESS

Organism: Mus musculus
Source: MSigDB 2026.2.Mm, GO biological process

negative regulation of amyloid precursor protein biosynthetic process

Members (9):
Aatf, Abca7, Adam10, Ago2, Bace2, Gdpd5, Itm2a, Itm2b, Itm2c

Exact source: GO:0042985
